Transcription factor: HAND2 (heart and neural crest derivatives expressed 2)
Species: Homo sapiens
Database: ChEA3 tissue library, circulatory
Content: genes co-expressed with the factor in samples of this tissue

Co-expressed genes (300):
GATA6, UST, SEMA3C, GATA4, CDH2, VWA8, PPP1R3C, LGALS3BP, CAP2, PID1, TPST1, COL1A2, CCDC8, BMPR1A, NEK7, PRKG1, SLC4A4, GFPT2, NEO1, CHPF, MBOAT2, TMEM117, LGR4, TEAD1, TRIM61,
CLDN12, BAG2, LARP6, TBX3, NAP1L3, CCDC136, ATP13A3, SHC3, COL3A1, ARHGEF25, TSPAN8, AKT2, KCTD16, ARHGEF40, MRAS, PDC, SPEG, NUDT12, EPG5, PAPPA, ALDH3B1, ZHX3, SIPA1L1, LMO7, BACE1,
PTGIS, ALPK2, RP11-29H23.5, CLMP, B4GALT4, GPC6, FRS2, PDZRN3, RHOBTB3, NR3C1, ADAMTS2, MSC, IRS1, MXRA8, MAP9, SMIM10L2B, PRR16, NDFIP2, ZKSCAN8P1, FBN1, C6orf89, ARHGAP42, P4HA1, PLPP7, RAB7B,
C1QTNF1, COL16A1, HEPH, HEG1, TNS3, ANTXR2, ASB1, LOXL1, ZFHX4, CYB5R2, MFAP5, DEPTOR, PKDREJ, CACNG7, HDDC2, ACOX2, PPP3CB, ZKSCAN7, FKBP9, SGPP1, CCDC89, ADAMTS12, DENND2B, PRICKLE2, AP3S2,
TPM1, BEND6, MPP2, LPAR1, SLC41A1, TGFBI, PPIEL, CMKLR2, ASPH, TEAD3, PRKCI, VASN, ADD3, CALU, TPBG, KY, CUX1, FKBP10, MACROH2A2, ST3GAL1, SLC39A6, GALNT12, GLI2, ATOH8, THBS2,
HDHD2, UGGT2, SLC39A14, L3HYPDH, NOTCH2, PRRX1, TENT5A, BRSK1, SMIM3, EMILIN1, FGF2, TUSC3, SLC25A12, CLEC11A, MAP1A, OSMR, PCDHGA7, MXRA7, COPZ2, DLG3, MRC2, TM6SF2, DDR2, CD200, SLC14A1,
GGTLC4P, UMAD1, FSTL1, PDGFRA, NPTN, STK39, PKDCC, FAS, ALDH1L2, ALDH1A3, SOST, PF4, RAB31, PREPL, PKD2, IFNWP19, NIPA1, NT5C2, EXT2, YAP1, CFH, URI1, SLC22A3, VCAN, ADGRB2,
STRADB, IGFBP6, LRP12, CEBPD, SLC35D1, GLYATL2, RAP2CP1, LRRC37A15P, PCDHGB5, MFGE8, SNAI2, SLC9A7, PCDHGC3, FHOD3, GRAMD2B, INHA, CAPRIN2, ARL1, COL5A2, SERPINE2, MANBA, AMMECR1, TLN2, SEMA5A, BAMBI,
B3GNT9, NFKBIZ, EPDR1, RECK, EGFR, FAM218A, RMDN1, NBPF10, RAB23, IFNA13, JKAMP, PPFIA4, STC2, MEIS3, GPR176, FAM8A1, CDC42EP4, LANCL1, SORCS2, DYNLL2, FAP, ZNF558, C3orf18, MAP4K3, TRPC1,
IL1R1, GLT8D2, SPRED1, BIVM, ANTXR1, ITM2C, OPN1SW, DNAI3, PLEKHA2, LGR5, SPATA9, BBS9, HLCS, APPL2, CDK14, MAP6, ANGPT1, SARDH, CREB3L1, SPRED2, LAMA2, AP4E1, NFIX, RP11-40B20.1, ADAMTSL5,
PPP4R4, TRIM2, HAPLN4, EXT1, TRAK2, RP11-266L9.6, ADH5, XYLT1, CLIP4, OLFML3, OBSL1, PCDHGA2, SNX24, ADORA2BP1, CCDC80, PCDHGA12, OSTM1, KCNJ8, LNPK, CDH11, CAMK2A, P4HA2, SH3RF2, UGP2, TRIQK,
ELMOD2, NTNG2, COL12A1, LAMC1, FAT1, THNSL2, ZNF433, FAM168A, SCFD1, COL6A3, NKIRAS1, PCDHGB2, HS3ST3A1, LMBRD2, BRINP3, EPS8, AKR1C1, TOMM70, GAS1, LOXL3, FKTN, KDELR3, COL1A1, POPDC3, BMS1P3
